# N-acylphosphatidylethanolamine metabolic process

Organism: Bos taurus
Source: Gene Ontology annotations
Aspect: biological process
Evidence codes: IBA biological aspect of ancestor; IEA electronic annotation; ISS sequence or structural similarity

The chemical reactions and pathways involving N-acylphosphatidylethanolamines. An N-acylphosphatidylethanolamine is a phosphatidylethanolamine substituted at nitrogen by an acyl group.

Genes annotated directly (5):
- PLA2G16 (phospholipase A2, group XVI): involved in, IBA
- PLAAT1 (phospholipase A and acyltransferase 1): involved in, IEA
- NAPEPLD (N-acyl phosphatidylethanolamine phospholipase D): involved in, IEA; ISS; IBA
- ABHD4 (abhydrolase domain containing 4, N-acyl phospholipase B): involved in, ISS
- A0A3Q1MI16: involved in, IBA

Identifier: GO:0070292
Synonyms: N-acylphosphatidylethanolamine metabolism; NAPE metabolic process; NAPE metabolism
Parent terms: is a phosphatidylethanolamine metabolic process
